# positive regulation of axon guidance (GO:1902669)

Organism: Caenorhabditis elegans
Source: WormEnrichr library Coexpression Predicted GO Biological Process 2018
Set type: genes predicted for the term from their co-expression with genes already linked to it

Genes (182):
aat-3, aat-5, abts-3, ace-2, acy-1, acy-3, aex-3, ajm-1, alg-1, apa-2, asd-2, atgp-1, B0198.3, bar-1, blmp-1, bug-1, C24A8.6, camt-1, ccb-1, cccp-1, cdk-14, ceh-14, ceh-18, ceh-6, cfi-1,
cgef-1, che-3, ckr-2, clip-1, cpna-5, cst-2, daf-19, daf-3, daf-5, ddr-1, deb-1, dep-1, dgk-1, dlk-1, dpy-23, dre-1, dyc-1, dyn-1, dys-1, eef-1A.2, efn-2, egl-10, egl-15, egl-19, egl-2,
egl-30, egl-44, egl-8, eps-8, exc-5, exc-7, F10E7.9, F21D12.3, F43B10.1, feh-1, fmi-1, frm-3, gap-1, gbb-1, gid-2, gpa-7, gpb-1, gpcp-1, haly-1, hda-4, hif-1, hlb-1, hlh-30, hst-3.2, ida-1,
jac-1, jmjd-3.1, jnk-1, jph-1, kcc-2, kin-1, kin-2, kin-29, klc-2, kpc-1, lad-2, ldb-1, lgc-39, lin-14, lin-17, lin-2, lin-59, lrch-1, madd-2, magi-1, marc-5, mgl-2, mig-10, mrp-1, myrf-2,
nep-2, nhl-1, nhr-3, nlg-1, olrn-1, par-1, pat-12, pat-2, pat-4, pde-4, pde-6, plc-1, plx-2, pry-1, ptl-1, ptp-3, qui-1, rbf-1, rei-2, rpm-1, rrc-1, sad-1, sem-4, shn-1, slo-1,
slo-2, sma-9, soc-2, spc-1, sup-12, sup-37, syd-1, syd-2, syg-1, syg-2, T04B8.5, tax-6, tln-1, tmc-1, toca-1, tom-1, tpa-1, trp-2, tsp-14, ttx-1, tub-2, uig-1, unc-10, unc-103, unc-104,
unc-13, unc-14, unc-16, unc-18, unc-2, unc-33, unc-36, unc-41, unc-43, unc-44, unc-49, unc-5, unc-51, unc-53, unc-6, unc-64, unc-68, unc-7, unc-70, unc-73, unc-79, unc-80, unc-82, unc-83, unc-9,
vab-19, vab-3, zag-1, ZC190.4, zfh-2, zfp-1, zoo-1
